Organism: Candida albicans SC5314
Source: Gene Ontology annotations
Aspect: molecular function
Evidence codes: IBA biological aspect of ancestor

Genes annotated directly (1):
- SUR2 (sphingosine hydroxylase): enables, IBA

GO term: sphingolipid C4-monooxygenase activity
Catalysis of the reaction: a dihydroceramide + 2 Fe(II)-[cytochrome b5] + 2 H+ + O2 = a phytoceramide + 2 Fe(III)-[cytochrome b5] + H2O.
Identifier: GO:0102772
Parent terms: is a oxidoreductase activity, acting on paired donors, with incorporation or reduction of molecular oxygen, another compound as one donor, and incorporation of one atom of oxygen
